Organism: Homo sapiens
Source: DisGeNET, all sources
Class: Disease or Syndrome

Score below 0.1, mostly text-mined (13):
TNF, CRYGD, CCN2, HLA-DQB1, HLA-DRB1, NDUFA7, RPS19, TRIM21, THBS1, TIMP1, CRISP2, SPZ1, PRSS55

Disease: Erosive arthritis
UMLS: C4285959
